# chloride channel complex

Organism: Homo sapiens
Source: Gene Ontology annotations
Aspect: cellular component
Evidence codes: IBA biological aspect of ancestor; IDA direct assay; IPI physical interaction; ISS sequence or structural similarity

An ion channel complex through which chloride ions pass.

Genes annotated directly (8):
- BEST2 (bestrophin 2): part of, ISS
- GABRB3 (gamma-aminobutyric acid type A receptor subunit beta3): part of, IPI PMID:9014148
- GABRA4 (gamma-aminobutyric acid type A receptor subunit alpha4): part of, IPI PMID:9014148
- OSTM1 (osteoclastogenesis associated transmembrane protein 1): part of, IPI PMID:32851177
- BEST1 (bestrophin 1): part of, IDA PMID:17003041
- ANO6 (anoctamin 6): part of, IDA PMID:22006324
- CLCN7 (Cl-/H+ antiporter 7): part of, IPI PMID:32851177; IBA
- GABRG2 (gamma-aminobutyric acid type A receptor subunit gamma2): part of, IPI PMID:9014148

Further genes annotated to more specific terms (3):
- GLRA1 (glycine receptor alpha 1)
- GLRA3 (glycine receptor alpha 3)
- GLRB (glycine receptor beta)

Identifier: GO:0034707
Parent terms: is a monoatomic ion channel complex
Child terms with annotated genes: glycine-gated chloride channel complex (3)
